pip4k2b
Homo sapiens, Harmonizome dataset GeneRIF Biological Term Annotations

phosphatidylinositol-5-phosphate 4-kinase, type II, beta. The protein encoded by this gene catalyzes the phosphorylation of phosphatidylinositol-5-phosphate on the fourth hydroxyl of the myo-inositol ring to form phosphatidylinositol-5,4-bisphosphate. This gene is a member of the phosphatidylinositol-5-phosphate 4-kinase family. The encoded protein sequence does not show similarity to other kinases, but the protein does exhibit kinase activity. Additionally, the encoded protein interacts with p55 TNF receptor. [provided by RefSeq, Jul 2008] (NCBI Entrez Gene Database, 8396)

Set type: biological term
Association: gene-biological term associations from literature-supported statements describing functions of genes
Measurement: association by literature curation

Genes (2):
PIP4K2B, CDH1
